Disease: cataract 12 multiple types
Species: Homo sapiens
Database: Rat Genome Database disease ontology annotations
Description: A cataract that has material basis in heterozygous mutation in the gene encoding beaded filament structural protein-2 (BFSP2) on chromosome 3q22.
Identifier: DOID:0110239
Synonyms: autosomal dominant cataract, multiple types 1; BFSP2-RELATED CONDITION; CTRCT12
Parent terms: is a autosomal dominant disease; is a cataract
Evidence codes: EXP inferred from experiment; IAGP association of genotype and phenotype

Genes annotated directly (2):
- BFSP2 (beaded filament structural protein 2): EXP from CTD; IAGP from ClinVar; IAGP from OMIM; 4 more
- BFSP2-AS1 (BFSP2 antisense RNA 1): IAGP from ClinVar PMID:25741868
